Disease: Cowden syndrome 5
Species: Mus musculus
Database: Alliance of Genome Resources disease annotations
Description: A Cowden syndrome that has material basis in heterozygous mutation in the PIK3CA gene on chromosome 3q26.
Identifier: DOID:0081001
Synonyms: Cowden disease 5; CWS5; PIK3CA CONSTITUTIONAL SYNDROME
Parent terms: is a autosomal dominant disease; is a Cowden syndrome
Evidence codes: IEA electronic annotation

Associated genes (1):
- Pik3ca (phosphatidylinositol-4,5-bisphosphate 3-kinase catalytic subunit alpha): implicated via orthology, IEA based on PIK3CA (Hsa)
